Mouth Neoplasms
Homo sapiens, Enrichr library DisGeNET

Set type: genes associated with a disease
Resource: https://www.disgenet.org

Genes (131):
- ADH1B (alcohol dehydrogenase 1B (class I), beta polypeptide)
- ADH1C (alcohol dehydrogenase 1C (class I), gamma polypeptide)
- ADH7 (alcohol dehydrogenase 7 (class IV), mu or sigma polypeptide)
- AGR2 (anterior gradient 2, protein disulphide isomerase family member)
- ANXA1 (annexin A1)
- ANXA2 (annexin A2)
- ANXA5 (annexin A5)
- ATP7B (ATPase copper transporting beta)
- BDNF (brain derived neurotrophic factor)
- BMI1 (BMI1 proto-oncogene, polycomb ring finger)
- BSG (basigin (Ok blood group))
- CAV1 (caveolin 1)
- CCL2 (C-C motif chemokine ligand 2)
- CCND1 (cyclin D1)
- CCR5 (C-C motif chemokine receptor 5)
- CD5 (CD5 molecule)
- CDC20 (cell division cycle 20)
- CDK4 (cyclin dependent kinase 4)
- CDKN1A (cyclin dependent kinase inhibitor 1A)
- CDKN1B (cyclin dependent kinase inhibitor 1B)
- CDKN2A (cyclin dependent kinase inhibitor 2A)
- CDKN2B (cyclin dependent kinase inhibitor 2B)
- CDKN2B-AS1 (CDKN2B and CDKN2A antisense cis and trans regulatory RNA 1)
- CLPTM1L (CLPTM1 like)
- CPB2 (carboxypeptidase B2)
- CRYAB (crystallin alpha B)
- CTNNB1 (catenin beta 1)
- CXCL12 (C-X-C motif chemokine ligand 12)
- CXCL8 (C-X-C motif chemokine ligand 8)
- CYP1B1 (cytochrome P450 family 1 subfamily B member 1)
- CYP2A6 (cytochrome P450 family 2 subfamily A member 6)
- DAPK1 (death associated protein kinase 1)
- DCN (decorin)
- DLEU1 (deleted in lymphocytic leukemia 1)
- DSPP (dentin sialophosphoprotein)
- E2F1 (E2F transcription factor 1)
- EGFR (epidermal growth factor receptor)
- ENO1 (enolase 1)
- ERCC6 (ERCC excision repair 6, chromatin remodeling factor)
- FAT1 (FAT atypical cadherin 1)
- FGA (fibrinogen alpha chain)
- FHIT (fragile histidine triad diadenosine triphosphatase)
- GAPDH (glyceraldehyde-3-phosphate dehydrogenase)
- GP1BA (glycoprotein Ib platelet subunit alpha)
- GPN1 (GPN-loop GTPase 1)
- GSTM1 (glutathione S-transferase mu 1)
- GSTM3 (glutathione S-transferase mu 3)
- GSTP1 (glutathione S-transferase pi 1)
- GSTT1 (glutathione S-transferase theta 1)
- HMGCS2 (3-hydroxy-3-methylglutaryl-CoA synthase 2)
- HMOX1 (heme oxygenase 1)
- HOXA5 (homeobox A5)
- HOXD10 (homeobox D10)
- HOXD11 (homeobox D11)
- HRAS (HRas proto-oncogene, GTPase)
- HSPA8 (heat shock protein family A (Hsp70) member 8)
- HSPB1 (heat shock protein family B (small) member 1)
- ICAM1 (intercellular adhesion molecule 1)
- IGF1R (insulin like growth factor 1 receptor)
- IGF2 (insulin like growth factor 2)
- IGFBP6 (insulin like growth factor binding protein 6)
- IL10 (interleukin 10)
- IL18 (interleukin 18)
- IL1B (interleukin 1 beta)
- IL4 (interleukin 4)
- ITGA2 (integrin subunit alpha 2)
- KRAS (KRas proto-oncogene, GTPase)
- KRT6B (keratin 6B)
- LAMC3 (laminin subunit gamma 3)
- LGALS7 (galectin 7)
- LGALS9 (galectin 9)
- LIF (LIF interleukin 6 family cytokine)
- LMNA (lamin A/C)
- LTO1 (LTO1 maturation factor of ABCE1)
- MAP2 (microtubule associated protein 2)
- MGMT (O-6-methylguanine-DNA methyltransferase)
- MIR375 (microRNA 375)
- MMP13 (matrix metallopeptidase 13)
- MMP3 (matrix metallopeptidase 3)
- MMP7 (matrix metallopeptidase 7)
- MMP9 (matrix metallopeptidase 9)
- MOK (MOK protein kinase)
- MRPL13 (mitochondrial ribosomal protein L13)
- MT1A (metallothionein 1A)
- MYC (MYC proto-oncogene, bHLH transcription factor)
- NAMPT (nicotinamide phosphoribosyltransferase)
- NANOG (Nanog homeobox)
- NAT2 (N-acetyltransferase 2)
- NDRG1 (N-myc downstream regulated 1)
- NFKB1 (nuclear factor kappa B subunit 1)
- NRAS (NRAS proto-oncogene, GTPase)
- PCBP2 (poly(rC) binding protein 2)
- PGAM1 (phosphoglycerate mutase 1)
- PIK3CA (phosphatidylinositol-4,5-bisphosphate 3-kinase catalytic subunit alpha)
- PLAU (plasminogen activator, urokinase)
- PLG (plasminogen)
- POSTN (periostin)
- POU5F1 (POU class 5 homeobox 1)
- PPIA (peptidylprolyl isomerase A)
- PRTFDC1 (phosphoribosyl transferase domain containing 1)
- PTGS2 (prostaglandin-endoperoxide synthase 2)
- PTH1R (parathyroid hormone 1 receptor)
- PTK2 (protein tyrosine kinase 2)
- RACK1 (receptor for activated C kinase 1)
- RECK (reversion inducing cysteine rich protein with kazal motifs)
- S100A2 (S100 calcium binding protein A2)
- SDC1 (syndecan 1)
- SERPINB3 (serpin family B member 3)
- SFN (stratifin)
- SIRT3 (sirtuin 3)
- SNAI1 (snail family transcriptional repressor 1)
- SOD2 (superoxide dismutase 2)
- TIAM1 (TIAM Rac1 associated GEF 1)
- TLR4 (toll like receptor 4)
- TNC (tenascin C)
- TP53 (tumor protein p53)
- TP73 (tumor protein p73)
- TPI1 (triosephosphate isomerase 1)
- TSC1 (TSC complex subunit 1)
- TSC2 (TSC complex subunit 2)
- TYMP (thymidine phosphorylase)
- UMPS (uridine monophosphate synthetase)
- UPP1 (uridine phosphorylase 1)
- VDAC2 (voltage dependent anion channel 2)
- VHL (von Hippel-Lindau tumor suppressor)
- VIM (vimentin)
- WWOX (WW domain containing oxidoreductase)
- XRCC1 (X-ray repair cross complementing 1)
- XRCC2 (X-ray repair cross complementing 2)
- XRCC3 (X-ray repair cross complementing 3)
- XRCC4 (X-ray repair cross complementing 4)
